Hydroxymethylglutaryl CoA Reductases
Homo sapiens, Enrichr library PhenGenI Association 2021

Set type: genes mapped to variants associated with a trait
Resource: https://www.ncbi.nlm.nih.gov/gap/phegeni

Genes (81):
- ABCB5 (ATP binding cassette subfamily B member 5)
- ABCG2 (ATP binding cassette subfamily G member 2 (JR blood group))
- ACTBP8 (ACTB pseudogene 8)
- ADGRB3 (adhesion G protein-coupled receptor B3)
- ANXA2P3 (annexin A2 pseudogene 3)
- APOB (apolipoprotein B)
- APOC1 (apolipoprotein C1)
- APOE (apolipoprotein E)
- ASB18 (ankyrin repeat and SOCS box containing 18)
- BRINP1 (BMP/retinoic acid inducible neural specific 1)
- BRINP3 (BMP/retinoic acid inducible neural specific 3)
- CCT5P2 (chaperonin containing TCP1 subunit 5 pseudogene 2)
- CDH19 (cadherin 19)
- CELSR2 (cadherin EGF LAG seven-pass G-type receptor 2)
- CEMIP (cell migration inducing hyaluronidase 1)
- CETP (cholesteryl ester transfer protein)
- CKM (creatine kinase, M-type)
- CLDN17 (claudin 17)
- CLMN (calmin)
- CNTN6 (contactin 6)
- CNTNAP5 (contactin associated protein family member 5)
- COBLL1 (cordon-bleu WH2 repeat protein like 1)
- CRPPA-AS1 (CRPPA antisense RNA 1)
- DISC2 (disrupted in schizophrenia 2)
- DNAJC3-DT (DNAJC3 divergent transcript)
- DNAJC5B (DnaJ heat shock protein family (Hsp40) member C5 beta)
- DUSP4 (dual specificity phosphatase 4)
- DZIP1 (DAZ interacting zinc finger protein 1)
- EEF1A1P27 (eukaryotic translation elongation factor 1 alpha 1 pseudogene 27)
- EPB41L2 (erythrocyte membrane protein band 4.1 like 2)
- F11-AS1 (F11 antisense RNA 1)
- FADS2 (fatty acid desaturase 2)
- GLIS1 (GLIS family zinc finger 1)
- GRIK1-AS1 (GRIK1 antisense RNA 1)
- HERPUD1 (homocysteine inducible ER protein with ubiquitin like domain 1)
- HMGB1P1 (high mobility group box 1 pseudogene 1)
- HNRNPA1P46 (heterogeneous nuclear ribonucleoprotein A1 pseudogene 46)
- HSPD1P8 (heat shock protein family D (Hsp60) member 1 pseudogene 8)
- ID4 (inhibitor of DNA binding 4)
- LILRA6 (leukocyte immunoglobulin like receptor A6)
- LILRB5 (leukocyte immunoglobulin like receptor B5)
- LIMCH1 (LIM and calponin homology domains 1)
- LINC00701 (long independently transcribed non-coding RNA 701)
- LINC00861 (long independently transcribed non-coding RNA 861)
- LINC00917 (long independently transcribed non-coding RNA 917)
- LINC01266 (long independently transcribed non-coding RNA 1266)
- LOC339975 (uncharacterized LOC339975)
- LPA (lipoprotein(a))
- MIR147A (microRNA 147a)
- MIR4289 (microRNA 4289)
- MIR4639 (microRNA 4639)
- MIR5011 (microRNA 5011)
- MRPL42P2 (mitochondrial ribosomal protein L42 pseudogene 2)
- MTND5P30 (MT-ND5 pseudogene 30)
- NR4A2 (nuclear receptor subfamily 4 group A member 2)
- PABPC1P2 (poly(A) binding protein cytoplasmic 1 pseudogene 2)
- PCNPP2 (PEST containing nuclear protein pseudogene 2)
- PCSK9 (proprotein convertase subtilisin/kexin type 9)
- PFKP (phosphofructokinase, platelet)
- PRDM16 (PR/SET domain 16)
- RBM38 (RNA binding motif protein 38)
- RNF175 (ring finger protein 175)
- RNGTT (RNA guanylyltransferase and 5'-phosphatase)
- RPL17P33 (ribosomal protein L17 pseudogene 33)
- RPL17P35 (ribosomal protein L17 pseudogene 35)
- RPL26P14 (ribosomal protein L26 pseudogene 14)
- RPL29P17 (ribosomal protein L29 pseudogene 17)
- RPSAP32 (ribosomal protein SA pseudogene 32)
- RYR2 (ryanodine receptor 2)
- SIPA1L2 (signal induced proliferation associated 1 like 2)
- SLC28A3 (solute carrier family 28 member 3)
- SLCO1B1 (solute carrier organic anion transporter family member 1B1)
- SOSTDC1 (sclerostin domain containing 1)
- SOX5 (SRY-box transcription factor 5)
- TDRD15 (tudor domain containing 15)
- TRIB1 (tribbles pseudokinase 1)
- TTC7A (tetratricopeptide repeat domain 7A)
- VN1R39P (vomeronasal 1 receptor 39 pseudogene)
- ZNF209P (zinc finger protein 209, pseudogene)
- ZNF679 (zinc finger protein 679)
- ZNF98 (zinc finger protein 98)
